GAK (Homo sapiens): relations recorded in curated interaction databases

GAK interacts with AAK1 (IntAct/BioGRID) [PMID 26496610]; ACTR3 (BioGRID) [PMID 34079125]; ACTRT1 (IntAct/BioGRID) [PMID 26496610]; AFAP1 (IntAct/BioGRID) [PMID 26496610]; AHCY (IntAct/BioGRID) [PMID 28877994, 35271311]; ALK (IntAct/BioGRID) [PMID 14968112]; ANAPC2 (BioGRID) [PMID 34079125]; AP1M1 (HPRD) [PMID 10887964]; AP1M2 (HPRD) [PMID 10887964]; AP2A1 (IntAct/BioGRID) [PMID 26496610]; AP2A2 (IntAct/BioGRID) [PMID 26496610]; AP2B1 (IntAct/BioGRID) [PMID 26496610]; AP2M1 (IntAct/BioGRID/HPRD) [PMID 12010461, 26496610]; APP (BioGRID) [PMID 21832049]; AR (IntAct/HPRD) [PMID 12864730, 16161052]; ARHGAP18 (BioGRID) [PMID 35271311]; ATG7 (BioGRID) [PMID 33961781]; ATG9A (BioGRID) [PMID 34369648]; ATP13A2 (IntAct/BioGRID) [PMID 22645275]; AXIN1 (IntAct/BioGRID/HPRD) [PMID 16169070]; BAG1 (BioGRID) [PMID 33961781]; BAG2 (BioGRID) [PMID 33961781]; BAG5 (IntAct/BioGRID) [PMID 24510904]; BCAR1 (IntAct/BioGRID) [PMID 28007913, 33001583]; BMP2K (IntAct/BioGRID) [PMID 26496610].
GAK interacts with C10orf88 (BioGRID) [PMID 33961781]; C5AR2 (IntAct/BioGRID) [PMID 28514442, 33961781]; CALM1 (BioGRID) [PMID 26496610]; CALM2 (IntAct/BioGRID) [PMID 26496610]; CALM3 (BioGRID) [PMID 26496610]; CALML3 (IntAct/BioGRID) [PMID 26496610]; CAPZB (IntAct/BioGRID) [PMID 26496610]; CBLC (IntAct/BioGRID) [PMID 28514442, 33961781]; CCNF (BioGRID) [PMID 36114006]; CCNG1 (BioGRID/HPRD) [PMID 9013862]; CDC37 (BioGRID) [PMID 33961781]; CDK5 (BioGRID/HPRD) [PMID 9013862]; CEP162 (IntAct/BioGRID) [PMID 26496610]; CHMP4A (IntAct/BioGRID) [PMID 26496610]; CIAO2A (BioGRID) [PMID 33961781]; CIB2 (BioGRID) [PMID 33961781]; CLASRP (IntAct/BioGRID) [PMID 28514442, 33961781]; CLEC16A (BioGRID) [PMID 36538041]; CLINT1 (IntAct/BioGRID) [PMID 26496610]; CLTA (IntAct/BioGRID) [PMID 26496610, 34079125, 35271311]; CLTB (IntAct/BioGRID) [PMID 26496610, 34079125, 35271311]; CLTC (IntAct/BioGRID/HPRD) [PMID 12732633, 26496610, 33957083]; CLTCL1 (IntAct/BioGRID) [PMID 26496610]; CPD (BioGRID) [PMID 33957083]; CPM (IntAct/BioGRID) [PMID 26496610].
GAK interacts with CPSF7 (IntAct/BioGRID) [PMID 26496610]; CREBBP (HPRD) [PMID 15752756]; CTTN (IntAct) [PMID 28877994]; DAB2 (IntAct/BioGRID) [PMID 26496610]; DAPP1 (BioGRID) [PMID 33961781]; DBN1 (IntAct/BioGRID) [PMID 26496610]; DENND1A (IntAct/BioGRID) [PMID 26496610]; DMWD (IntAct/BioGRID) [PMID 26186194, 28514442, 33961781]; DNAJA2 (BioGRID) [PMID 33961781]; DNAJC6 (BioGRID) [PMID 33961781]; E2F1 (BIND) [PMID 12808131]; EBAG9 (BioGRID) [PMID 34079125]; EDRF1 (IntAct/BioGRID) [PMID 26496610]; EEF1AKMT2 (BioGRID) [PMID 33961781]; EEF1AKMT3 (BioGRID) [PMID 33961781]; EPS15 (IntAct/BioGRID) [PMID 26496610]; ESR2 (BioGRID) [PMID 29509190]; FAM174A (IntAct/BioGRID) [PMID 28514442, 33961781]; FAM83B (IntAct/BioGRID) [PMID 26496610]; FAM83H (IntAct/BioGRID) [PMID 26496610]; FEM1B (IntAct/BioGRID) [PMID 26496610]; GBF1 (BioGRID) [PMID 31519766]; GOLGB1 (IntAct/BioGRID) [PMID 26496610]; GPX7 (IntAct/BioGRID) [PMID 28514442, 33961781]; GTSE1 (IntAct/BioGRID) [PMID 26496610].
GAK interacts with HIP1 (IntAct/BioGRID) [PMID 26496610]; HIP1R (IntAct/BioGRID) [PMID 26496610, 28514442, 33961781]; HNRNPA2B1 (BioGRID) [PMID 35271311]; HSCB (IntAct/BioGRID) [PMID 28380382]; HSPA1A (BioGRID) [PMID 33961781]; HSPA1B (BioGRID) [PMID 33961781]; HSPA7 (BioGRID) [PMID 33961781]; HSPA8 (IntAct/BioGRID/HPRD) [PMID 10625686, 24510904, 28514442, 29568061, 33961781]; HSPBP1 (IntAct/BioGRID) [PMID 28514442, 33961781]; HYOU1 (BioGRID) [PMID 33957083]; IARS2 (IntAct/BioGRID) [PMID 28514442, 33961781]; ICOS (IntAct) [PMID 27135603]; IMPDH2 (BioGRID) [PMID 34079125]; INF2 (IntAct/BioGRID) [PMID 26496610, 33961781]; IRAK1 (IntAct/BioGRID) [PMID 32707033]; KIDINS220 (IntAct/BioGRID) [PMID 26496610]; KIF3A (IntAct/BioGRID) [PMID 26496610]; LAMTOR1 (BioGRID) [PMID 34079125]; LGI1 (BioGRID) [PMID 33961781]; LGR4 (BioGRID) [PMID 24639526]; LIMA1 (IntAct/BioGRID) [PMID 26496610]; LRRK1 (IntAct/BioGRID) [PMID 24947832, 29513927]; LRRK2 (IntAct/BioGRID) [PMID 24510904, 24947832, 26375402, 29513927]; MAB21L2 (IntAct/BioGRID) [PMID 30833792]; MAP1LC3B (BioGRID) [PMID 33545068].
GAK interacts with MAX (BIND) [PMID 12808131]; MED16 (BioGRID) [PMID 36736316]; MFHAS1 (IntAct/BioGRID) [PMID 29513927]; MISP (IntAct/BioGRID) [PMID 26496610]; MRE11 (BioGRID) [PMID 35271311]; MYC (BIND) [PMID 12808131]; MYO1C (IntAct/BioGRID) [PMID 26496610]; MYO6 (IntAct/BioGRID) [PMID 26496610]; NAA40 (BioGRID) [PMID 33916271]; NAPA (IntAct) [PMID 28877994]; NAPG (IntAct) [PMID 28877994]; NBR1 (BioGRID) [PMID 33545068]; NIPAL1 (BioGRID) [PMID 33961781]; NPAS1 (BioGRID) [PMID 33961781]; NPM1 (IntAct) [PMID 14968112]; NTRK1 (BioGRID) [PMID 25921289]; NUMB (IntAct/BioGRID) [PMID 26496610]; OCRL (IntAct) [PMID 25107275]; PAFAH1B2 (IntAct) [PMID 26496610]; PALS1 (IntAct/BioGRID) [PMID 28514442, 33961781]; PARP1 (BioGRID) [PMID 35271311]; PARP10 (IntAct/BioGRID) [PMID 26496610]; PEX14 (BioGRID) [PMID 34079125]; PHGDH (IntAct/BioGRID) [PMID 26496610, 28877994]; PHKG2 (IntAct/BioGRID) [PMID 26496610].
GAK interacts with PICALM (IntAct/BioGRID) [PMID 26496610]; PIK3C2A (IntAct/BioGRID) [PMID 26496610]; PLEKHA4 (BioGRID) [PMID 31091453]; PLEKHA7 (IntAct) [PMID 28877994]; PLXNA3 (IntAct/BioGRID) [PMID 26496610]; PPM1B (BioGRID) [PMID 26344197]; PPM1M (BioGRID) [PMID 33961781]; PSG11 (BioGRID) [PMID 33961781]; PSMA5 (IntAct/BioGRID) [PMID 26496610]; PTPRO (BioGRID) [PMID 28675297]; PUS7L (IntAct/BioGRID) [PMID 26496610]; PXN (IntAct/BioGRID) [PMID 31980649]; QKI (BioGRID) [PMID 33961781]; RAB29 (IntAct/BioGRID) [PMID 24510904]; RAB4A (BioGRID) [PMID 34079125]; RABGEF1 (IntAct/BioGRID) [PMID 28514442, 33961781]; RACK1 (BioGRID) [PMID 35271311]; RBM14 (IntAct/BioGRID) [PMID 26496610]; RBM42 (BioGRID) [PMID 35271311]; RIGI (BioGRID) [PMID 32513696]; RNF181 (BioGRID) [PMID 29511261]; RPL5 (BioGRID) [PMID 35271311]; RPN1 (IntAct) [PMID 28877994]; RPN2 (BioGRID) [PMID 36168628]; RPRD1B (IntAct) [PMID 28877994].
GAK interacts with RPSA (IntAct) [PMID 28877994]; RRBP1 (IntAct) [PMID 28877994]; RSPRY1 (IntAct) [PMID 28877994]; S100A4 (BioGRID) [PMID 33961781]; SAFB (IntAct) [PMID 28877994]; SCAMP1 (BioGRID) [PMID 33957083]; SDC4 (IntAct) [PMID 28877994]; SEC13 (IntAct/BioGRID) [PMID 26496610, 28877994]; SEC16A (IntAct/BioGRID) [PMID 26496610]; SEC23A (IntAct) [PMID 28877994]; SEC23B (IntAct) [PMID 28877994]; SEC24C (IntAct/BioGRID) [PMID 26496610, 28877994]; SEH1L (IntAct) [PMID 28877994]; SEMA7A (IntAct) [PMID 28877994]; SEPHS1 (IntAct) [PMID 28877994]; SEPTIN2 (IntAct) [PMID 28877994]; SEPTIN7 (IntAct) [PMID 28877994]; SERPINH1 (IntAct) [PMID 28877994]; SET (IntAct) [PMID 28877994]; SETD1A (IntAct) [PMID 28877994]; SF1 (IntAct) [PMID 28877994]; SFPQ (IntAct) [PMID 28877994]; SGF29 (IntAct) [PMID 28877994]; SGTA (IntAct) [PMID 28877994]; SH3GL1 (IntAct) [PMID 28877994].
GAK interacts with SH3KBP1 (IntAct) [PMID 28877994]; SHKBP1 (IntAct) [PMID 28877994]; SIPA1L3 (IntAct) [PMID 28877994]; SLBP (IntAct) [PMID 28877994]; SLC31A1 (BioGRID) [PMID 33961781]; SMAP2 (BioGRID) [PMID 29395067]; SMN1 (IntAct) [PMID 28877994]; SMN2 (IntAct) [PMID 28877994]; SMTN (IntAct) [PMID 28877994]; SNRNP70 (IntAct) [PMID 28877994]; SNW1 (IntAct) [PMID 28877994]; SNX9 (IntAct) [PMID 28877994]; SORBS1 (IntAct) [PMID 28877994]; SORBS2 (IntAct) [PMID 28877994]; SP1 (IntAct/BioGRID) [PMID 26496610]; SPINT1 (IntAct) [PMID 28877994]; SPTAN1 (IntAct/BioGRID) [PMID 26496610, 28877994]; SPTBN1 (IntAct) [PMID 28877994]; SQSTM1 (IntAct) [PMID 28877994]; SRC (IntAct) [PMID 28877994]; SRP68 (BioGRID) [PMID 35271311]; SRRM2 (IntAct) [PMID 28877994]; SRRT (IntAct) [PMID 28877994]; SSR1 (IntAct) [PMID 28877994]; STAMBP (IntAct/BioGRID) [PMID 26186194, 28514442, 33961781].
GAK interacts with STAMBPL1 (IntAct/BioGRID) [PMID 26496610, 28514442, 33961781]; STOML2 (IntAct) [PMID 28877994]; STON2 (IntAct/BioGRID) [PMID 26496610, 28877994]; STX6 (BioGRID) [PMID 34079125]; SYNE3 (BioGRID) [PMID 34079125]; SYNPO (IntAct/BioGRID) [PMID 26496610]; TAF1 (BIND) [PMID 12808131]; TGFA (BioGRID) [PMID 33961781]; TGOLN2 (IntAct/BioGRID) [PMID 29568061]; TIPARP (BioGRID) [PMID 35439318]; TNK1 (IntAct/BioGRID) [PMID 26496610]; TNK2 (IntAct/BioGRID) [PMID 26496610]; TP53 (IntAct/BioGRID) [PMID 34591612]; TRIM25 (BioGRID) [PMID 29117863]; TRIM67 (BioGRID) [PMID 36215168]; UBXN6 (BioGRID) [PMID 33961781]; USO1 (IntAct/BioGRID/HPRD) [PMID 16189514]; WDR11 (BioGRID) [PMID 33957083]; WNK1 (IntAct/BioGRID) [PMID 26496610]; WNK3 (IntAct/BioGRID) [PMID 32707033]; XPR1 (IntAct/BioGRID) [PMID 26496610]; ZDHHC5 (IntAct) [PMID 31402609]; ZNF106 (IntAct/BioGRID) [PMID 26496610]; ZRANB1 (BioGRID) [PMID 35944360].